GO term: clathrin-coated vesicle
Species: Dictyostelium discoideum
Database: Gene Ontology annotations
Description: A vesicle with a coat formed of clathrin connected to the membrane via one of the clathrin adaptor complexes.
Identifier: GO:0030136
Parent terms: is a coated vesicle
Child terms with annotated genes: trans-Golgi network transport vesicle (10); clathrin-coated vesicle membrane (16); clathrin-coated endocytic vesicle (7)
Aspect: cellular component
Evidence codes: IBA biological aspect of ancestor; IDA direct assay; IEA electronic annotation

Genes annotated directly (7):
- ap2a1-1 (adaptor-related protein complex 2, alpha subunit): located in, IDA PMID:19692567
- ap2a1-2 (adaptor-related protein complex 2, alpha subunit): located in, IDA PMID:19692567
- clmA (ANTH domain-containing protein): is active in, IBA | located in, IDA PMID:19692567; IEA
- DDB_G0287935 (DENN domain-containing protein): located in, IEA
- epnA (hypothetical protein): located in, IDA PMID:18827012; IDA PMID:19692567
- hipA (ENTH domain-containing protein): is active in, IBA | located in, IDA PMID:17971415; IDA PMID:19692567
- vps41 (7-fold repeat in clathrin and VPS proteins repeat-containing protein): located in, IEA

Further genes annotated to more specific terms (15):
ap1b1 ap1g1 ap1s1 ap1s2 ap2s1 apm1 apm2 chcA clc DDB_G0268320 DDB_G0270238 DDB_G0281235 DDB_G0287325 DDB_G0293628 vti1A
